Organism: Caenorhabditis elegans
Source: WormEnrichr library Coexpression Predicted GO Molecular Function 2018
Set type: genes predicted for the term from their co-expression with genes already linked to it

Genes (36):
- air-1 (Aurora kinase)
- aph-1 (Gamma-secretase subunit aph-1)
- ari-1.4 (Ariadne domain-containing protein;RBR-type E3 ubiquitin transferase)
- bath-42 (BTB and MATH domain-containing protein 42)
- cdk-1 (Cyclin-dependent kinase 1)
- ced-4 (Cell death protein 4)
- cpna-3 (VWFA domain-containing protein)
- dscc-1 (Sister chromatid cohesion protein DCC1)
- eri-1 (3'-5' exonuclease eri-1)
- fsn-1 (F-box/SPRY domain-containing protein 1)
- gld-3 (Defective in germ line development protein 3)
- lag-1 (Suppressor of hairless protein homolog)
- let-49 (Mediator of RNA polymerase II transcription subunit 7)
- lin-54 (CRC domain-containing protein;Protein lin-54)
- mcm-10 (Protein MCM10 homolog)
- mdt-8 (Mediator of RNA polymerase II transcription subunit 8)
- mei-1 (Meiotic spindle formation protein mei-1)
- mes-4 (Histone-lysine N-methyltransferase mes-4)
- mex-6 (Zinc finger protein mex-6)
- orc-1 (Origin recognition complex subunit 1)
- pcn-1 (Proliferating cell nuclear antigen)
- pig-1 (Maternal embryonic leucine zipper kinase)
- plk-1 (Serine/threonine-protein kinase plk-1)
- pos-1 (RNA-binding protein pos-1)
- puf-6 (Pumilio domain-containing protein 6)
- rad-51 (DNA repair protein RAD51 homolog)
- rpb-3 (DNA-directed RNA polymerase RpoA/D/Rpb3-type domain-containing protein)
- scc-1 (Sister chromatid cohesion protein 1)
- ska-1 (SKA complex subunit 1)
- spn-4 (RRM domain-containing protein)
- ssup-72 (RNA polymerase II subunit A C-terminal domain phosphatase ssup-72)
- tbp-1 (TATA-box-binding protein)
- tsp-12 (Tetraspanin-12)
- usp-46 (Ubiquitin carboxyl-terminal hydrolase 46)
- wee-1.3 (Membrane-associated tyrosine- and threonine-specific cdc2-inhibitory kinase wee-1.3)
- zen-4 (Kinesin-like protein)

Set: protein kinase regulator activity (GO:0019887)
